KBTBD2 (Homo sapiens): relations recorded in MSigDB transcription factor motif sets

KBTBD2 has its expression controlled by ARNT; FOXD1; FOXF2; FOXO4; LEF1; MAX; MYC; NRF1; SRY.